Phenotype: infertility
Species: Rattus norvegicus
Database: Rat Genome Database, Mammalian Phenotype annotations
Description: physiological inability to produce live offspring
Identifier: MP:0001924
Synonyms: infertile; sterile; sterility
Parent terms: is a abnormal fertility/fecundity
Child terms with annotated genes: male infertility (1); female infertility (1)

Genes whose perturbation gives this phenotype (3):
- Dnd1 (DND microRNA-mediated repression inhibitor 1): PMID:22655094
- Ngly1 (N-glycanase 1): PMID:32259258
- Tshr (thyroid stimulating hormone receptor): PMID:29507327

Further genes annotated to more specific terms (2):
Esr2, Sbf1
